# ZNF551 (zinc finger protein 551)

Organism: Homo sapiens
Source: ChEA3 tissue library, endocrine glands
Content: genes co-expressed with the factor in samples of this tissue

Co-expressed genes (300):
FAM180A, ARMC10, GFRAL, ANKUB1, GPALPP1, DCAF16, BEND2, ZNF845, LYRM7, TMIGD2, PSMC6, PLEK2, GMEB1, STAC2, CHCHD3, STIL, PTK6, RPS6KA5, STK4, POLR2D, CYP20A1, C4BPB, OR1AB1P, GNRHR2, ZNF169,
SPC24, METTL16, BAIAP2L1, TRABD2A, AFG2A, TMC7, ZDHHC15, PEAK3, NAALADL2, WDR62, HSD17B2, OPRK1, CDKL1, SENP5, GPRASP3, LANCL3, P4HA3, NLRC3, ZNF114, PPP2R1B, DHX33, PIWIL2, PDP2, CACNB4, DLEU1,
SEH1L, ZNF527, NUP155, SCHIP1, ZBP1, METTL22, ATP7A, CDH9, ZNF670-ZNF695, THAP5, TPK1, MYB, RP11-124D2.7, PAG1, RP11-10O17.1, PROSER3, NPAT, CHEK2, METTL2B, TUBGCP4, OSBPL6, CRCP, SEC14L3, RP11-7D5.2, SYT14,
KIAA2012, PODNL1, RAB42, ZNF121, PIGW, C2orf92, GLIPR1L2, HSPD1P6, ZNF573, ZNF584, NUCLEOLINP1, CHRM2, MTHFD2L, SLC38A9, MTCO1P14, GID4, GCNT2, CPT1C, RPS27P29, FSD1L, EIF4E2, LIN52, KCNV1, HELLS, REV3L,
PAGE5, KLHL33, DR1, RASA2, CCDC157, ATP10B, ZNF493, IL1RAP, PNPLA5, PHACTR3, DPY19L2P2, WDR47, GPR157, RINT1, MRPS17P1, GADL1, RP11-503N18.5, UPB1, ELOCP33, ASB3, RO60, MIMS1, SMC5, RP11-386I23.1, ZNF432,
STX5, SUN3, DDX11, KIRREL3, ZNF468, EXOSC10, POU5F1, ZNF430, RP4-701O16.5, NPM1P40, PGM2L1, PSMG4, ZC3HAV1, CTRC, RP11-473P24.2, GPR12, FBXL20, C6orf141, EFNA5, SHQ1, TCERG1, SLC6A4, EIF5A2, SLC35E3, ARF1P2,
GPN2, MAGEA10, ZBTB11, VTI1A, CEP43, MTCO2P2, DNAJC24, SRD5A1, DDX52, POU2AF1, RP11-797H7.1, PDE12, ZNF440, GCC1, ZNF7, SLC25A33, C5AR2, ZNF492, RP11-294O2.1, CA14, UTS2B, CYP51A1P1, LYSET, TOPORS, RP11-57C19.2,
SPATA31C1, ALDH8A1, KLF4, MAS1, SLC15A1, LSM11, RP11-613F7.1, USP38, ZFX, H3P36, FAM47B, DAOA, MTHFD2P2, EXOSC2, XRCC2, ACER3, EEF1GP7, AC010886.2, PIAS2, RP1-228H13.1, TACR2, CBL, ACTG1P17, RP3-403A15.5, LLPH,
ZNF562, COX4I1P2, GRIA3, IGHVII-44-3, EEF1GP3, ZNF544, DGKE, AC002429.5, HYCC1, RP4-803A2.1, SLC23A3, RP11-9D8.1, RP11-280O24.3, FLCN, RPP30, HSPB2-C11orf52, DCC, KCNA7, NDNF, RPS12P26, TMPRSS7, TMEM156, RP11-560G2.2, CTD-2301A4.1, SLC7A10,
GOLGA6L1, MRE11, ZNF844, FER1L6, ADGRG4, CYP4F22, DUXAP7, HSPB2, RP11-111F16.2, L2HGDH, CXorf38, RP11-38O23.4, TBPL2, KCNC2, RP11-286N22.8, GNL3L, CACNA1G, DHX35, CFAP20DC, PEX13, TUSC3, RBM28, LRRC57, RP11-467J12.4, GJD2,
NEDD4L, GRM3, PALS2, RP11-15G8.1, FAM227A, GOLGA6L22, DPPA4, UBE2F-SCLY, GAPDHP62, SPATA2L, ZNF684, ZNF791, ZNF317, DAMA-236L13.20, ELOC, ST13P15, PPIL6, IRGM, ALOX15, WASL, CTC-429C10.7, HHIPL1, MTCYBP18, RAD54L2, APOBEC3D,
ZGRF1, ZNF557, RP11-522B15.6, OR52E4, CTC-512J14.7, NPC1L1, RP4-814D15.1, DMAC2L, RP11-69M1.3, CTD-2545G14.7, CYP2R1, RP1-283E3.4, RP11-606M12.1, SHISAL2A, ZNF425, SFXN2, NBPF20, TCF7L2, RC3H1, DHRS7B, TP53INP2, CADPS, BTBD7P1, TYW5, CCNB1IP1
